# en (engrailed) (part 1 of 2)

Organism: Drosophila melanogaster
Source: GTRD 18.06
Method: at least one ChIP-seq meta-cluster of the factor in the promoter, -1000 to +100 bp from the transcription start site

Bound genes (4600):
Kyat, tey, wit, Pdp, CG33111, Gdh, snoRNA:Me28S-G3081a, CG12024, Zasp52, CG10602, p47, CG3808, Coop, l(2)34Fd, mTTF, Kdsr, CG17202, CG31922, CG6592, Ino80, Grip84, CG5521, hts, CG1161, Z600,
CG8298, Scr, Den1, CG3662, tRNA:Pro-CGG-2-3, Toll-9, melt, lncRNA:CR44717, Tsp39D, CG31141, Grip75, Ntan1, Tollo, Raf, Rab6, Eph, vig2, lncRNA:CR44032, Plod, bug, csw, Fdx2, rost, CG8066, Hsc70-3,
boi, mir-275, Tsp74F, PAPLA1, Sc2, CG6333, CG8089, inc, FBgn0050497, CG7966, CG7987, CG3349, Rnb, GluRIIE, Fas3, alpha-Est8, CG14020, Gdap2, Syb, FBgn0265190, CG7530, Elp5, tal-AA, Coq2, Anp,
CkIIalpha-i1, CG2765, Polr2D, AlaRS-m, pio, PIP4K, tRNA:Ile-TAT-1-1, udd, Dph4, tRNA:Leu-TAG-1-2, Srx, Chchd3, alpha-Catr, lncRNA:CR45632, asRNA:CR45008, lncRNA:CR44528, levy, UbcE2M, sktl, lncRNA:CR43130, CG3792, CG33144, dia, Gyc76C, Ras85D,
Ciao1, Sas-4, nebu, Ythdc1, lncRNA:CR30055, CG9300, Mp, CG30458, Pfdn6, snoRNA:U3:54Ab, Spx, FBgn0022772, sgll, Sou, dlg1, TSG101, CG32264, Mondo, Rint1, CG42375, lncRNA:CR43431, ths, CG7120, lig, Rpn6,
lncRNA:CR45455, CG14043, UQCR-11, lncRNA:CR45352, Cap-H2, mir-4977, tRNA:Pro-AGG-1-3, 128up, CG13204, Fkbp12, OXA1L, Tak1, edl, hry, RpS17, Efr, Spp, ND-B17.2, Rab39, sty, CG43845, Synj, snoRNA:Me18S-C1366, CG14408, CG17287,
Ctl2, Cyp4e2, CG9626, CG43736, RhoGEF4, fs(2)ltoPP43, Bet1, atms, lncRNA:CR44701, CG3744, Arf4, CG13192, CG17065, Poxn, rdgBbeta, CG6294, Ubc4, noi, PEK, CG14324, IntS9, CG31522, Pi3K92E, mas, Sf3b3,
Dph2, Klp67A, tio, unc-13, Ugt50B3, CG42694, Dll, Indy, Tnpo-SR, cpa, CG17896, CG4036, PICK1, mthl1, Tret1-1, RpS28b, dpr16, Smyd4-3, abd-A, SCCRO4, salm, Mnn1, Ssl1, Elp2, tun,
Acn, CG13326, CG17078, phr, REPTOR, CG5098, tnc, FBgn0003888, Obp44a, tRNA:Glu-CTC-2-3, Alg11, Oga, CG16717, CG11839, scyl, Caper, asRNA:CR42254, qsm, Sdr, Fis1, Tep3, asRNA:CR45108, mRpL34, SCaMC, LysRS,
Rel, FBgn0284250, asRNA:CR42871, Uhg4, CycB, oys, lncRNA:CR43988, Myd88, CG6923, l(2)gl, RhoBTB, mir-982, GstE14, tRNA:Ala-CGC-1-3, Ziz, Agpat3, mad2, opa, CG46304, CG14411, bgcn, PTP-ER, CG42663, CG33672, Spc105R,
Iswi, eIF4E1, CG5114, CR42490, CG7168, Elys, CG1074, Usp10, Pgi, pdgy, CG14777, dgo, hop, Exo70, CR43361, CG3902, Sans, Atg13, Sry-delta, Phf7, tRNA:iMet-CAT-1-2, IFT43, lncRNA:CR45267, CG14990, qkr54B,
B-H2, pxb, CG8003, Jheh2, tin, mRpL53, Sesn, C15, CG7582, asRNA:CR45198, Ibf2, inv, Surf6, jbug, shot, ash1, Treh, asRNA:CR44093, CG10413, Herp, srp, Cul4, CG12942, CG9815, CG6788,
CG3061, pbl, CG7509, Zip102B, snoRNA:Me28S-A774b, CG13630, CG8635, Vha68-1, CG6330, Uck, CG12851, EDTP, CG31441, sens, Kank, CG34409, CG1620, lncRNA:CR45172, ps, Polr1H, snoRNA:CG43051-a, nero, mor, lncRNA:CR45684, CG12708,
trh, Vsx2, kud, CG11357, lncRNA:CR46204, stumps, SMC1, CG6685, CG9114, CG7544, Vdup1, chic, CG5674, Rab30, CG42497, Upf1, Syx16, Mgstl, Hem, ana2, mfr, ca, cnn, Pgant1, Naxe,
scramb1, CAP, Sox14, tRNA:Glu-TTC-1-5, CG14795, tRNA:Val-AAC-2-1, CG32700, geko, Nrd1, sick, Ets21C, Ptpmeg, Gbeta76C, Tet, CG12241, RpL23A, CG31041, CG6195, Prosbeta7, Cul5, snoRNA:185, CG4440, Rab7, Clic, Srp9,
Polr2F, lncRNA:CR45922, nmo, Sap47, Tpi, CG10674, CG6761, Oseg5, nAChRalpha6, Cirl, Sin3A, bap, tRNA:His-GTG-1-1, sp3, dpy, tRNA:Leu-CAG-1-5, Nf-YA, CG1317, ND-B14.5A, lncRNA:CR45638, tRNA:Gly-TCC-1-2, gish, vlc, app, aPKC,
lncRNA:Hsromega, Vha16-1, CG33722, Rtnl1, caly, Epp, TMEM216, Eip78C, gammaTub37C, Tsp66E, Fer2LCH, CG14434, CG7692, rudhira, sca, UQCR-Q, CG1344, Rh5, CG10479, pigs, Tudor-SN, CG15083, SCCRO, bys, Sgs3,
vih, CG3168, ATP8A, CG5196, FBgn0261353, snoRNA:291, CG6621, Su(fu), Pak3, Pat1, CycA, Idh3b, BOD1, CG1635, dl, Men-b, CG10914, CG15386, Idh, wcy, Abp1, CG13894, CG12895, KP78b, SNRPG,
Gar1, CG34056, ecd, mav, p23, asRNA:CR45342, CG1354, Rdh1, Cdk1, Slu7, CG11034, CG3107, pie, CG15892, CG8249, N, Mpp6, sra, dati, RluA-1, Ork1, ND-AGGG, Abcd3, Cdk12, lncRNA:CR43644,
sano, lncRNA:CR45811, 14-3-3zeta, l(1)G0020, Cpsf160, CG4611, CG17660, CG3085, asRNA:CR45925, lncRNA:CR43857, RpL15, lin, Yip1d1, Uev1A, CG8366, CG7394, FBgn0263740, CG13064, Cortactin, CG6051, Zdhhc8, r-l, NetA, FBgn0086077, msps,
LanB2, CG9643, Ugt302E1, Rme-8, Tomosyn, Pyroxd1, MICU3, p120ctn, Rtca, rib, Nup44A, brat, CG30183, RpL11, neo, crol, alphaTub84B, kug, PolD1, Dbp80, Octbeta2R, eEF1alpha1, smid, P58IPK, CG15756,
Kap3, Xpc, RpL29, Eaf, bip1, Vps4, tRNA:Arg-TCG-2-4, CG15390, Cyfip, Keap1, CG14712, hh, Nop17l, Wdfy2, JMJD4, Ptx1, Dscam1, Ten-a, asRNA:CR44996, GstD1, CG7488, CG8155, CG7985, drm, Ptp69D,
Blos4, Pc, Arl4, MTF-1, Prim2, Ak3, dpr2, Ppa, CG12159, CG2656, RpL18, RpL14, CG8173, FBgn0025683, CG5880, CG2712, ckn, lncRNA:CR45659, GrlHz, RhoGAP19D, CG6470, AnxB11, FBgn0038421, cnc, CG8034,
pim, RpL38, caup, CG14400, MED7, CG10005, CG6073, bbg, Cad99C, CG1598, lin-52, CG43725, asRNA:CR46093, l(2)k09022, ex, CG30377, FBgn0259700, retm, Asciz, CG8152, CG6231, CG14903, tRNA:Arg-ACG-1-3, lncRNA:CR45533, mRpS30,
E(bx), raskol, dysf, HINT1, lncRNA:roX1, tef, Caf1-180, Arp1, CG9705, RabGGTa, Nt5b, reb, raw, Bicra, CG8617, cher, CG31871, Sox102F, Dlg5, ghi, OstDelta, Doc2, CG1492, mub, snoRNA:U14:30Ea,
sta, asRNA:CR46262, c12.1, Arl6IP1, Arts, HPS4, CanB, FBgn0263039, CG1105, Jra, jumu, p38b, exex, sstn, CG42671, CG5986, CG1236, CG15120, Gnf1, snoRNA:Or-aca2, lncRNA:CR45237, cmet, dUTPase, CG11811, Kdm4B,
atl, vib, Cisd2, CG13692, CG8950, CG5708, Sps1, CG5541, RpL21, Sfxn1-3, CG11145, Fsn, fwd, comm, cic, CG10405, lncRNA:CR43314, CG42680, RpS30, Top3beta, lncRNA:CR44993, Bacc, Gclm, mtd, mir-2493,
BORCS6, Aduk, tRNA:Arg-ACG-1-5, MED25, Madm, Diap1, GstT4, Uhg1, Hil, COX7C, frm, CG15432, CG9062, snoRNA:Psi18S-1347b, Ser, blow, PNPase, Uch-L5, CG3434, fwe, Kr-h2, Prp16, Mvl, Ahcy, Os-C,
CG5080, Fit1, drl, PolZ1, CG17292, ed, CG12974, tRNA:Arg-TCG-2-1, CG11498, CG7772, Syt12, CG12984, snoRNA:Me28S-G2173, tRNA:Tyr-GTA-1-8, mfas, TBPH, CG8765, asRNA:CR43466, tRNA:Arg-CCT-1-2, CG17734, ScsbetaG, lncRNA:CR46229, mt:tRNA:Pro-TGG, CG18528, FBgn0033075,
CG17600, Ndf, otp, tkv, puf, Plc21C, Vps16A, CG1371, yuri, fz3, CG4210, Gp210, Skp2, Gug, JMJD7, CG17508, CG11409, l(2)dtl, CG3036, lncRNA:CR44218, CG33506, CG31221, homer, prod, Sse,
mus312, tRNA:Leu-TAG-1-1, CG15747, CG9426, CG42699, CG1103, mir-9374, slgA, tRNA:Arg-TCT-1-1, dan, Snp, Arfip, ImpL2, RpS29, Prx3, Fancm, Doc3, slp1, Sec63, CG5068, snoRNA:Me28S-C3227b, tRNA:Ala-TGC-2-1, CG18661, FBgn0035707, CG10340,
CG17681, mms4, DnaJ-H, RpL30, CG10347, lncRNA:CR45640, CG12581, asRNA:CR45909, Usp47, SpdS, snoRNA:Psi28S-1232, CG42637, CG10747, Obp83cd, Dsp1, CG31516, side-V, Chro, CG10570, Lipt2, lab, CG1146, Unc-115a, CG14414, nAChRalpha7,
CG18081, Bap170, BCAS2, Rbp9, CG31145, CG7785, Pcyt1, mrt, RAF2, tRNA:Tyr-GTA-1-4, lncRNA:CR44895, tRNA:Val-AAC-2-4, Ten-m, Mnt, for, FBgn0038341, lama, Toll-4, SREBP, Tango14, tRNA:Trp-CCA-2-2, Ggamma1, dsx, CG1965, Lmpt,
His-Psi:CR33805, CG11601, Cep97, Jasper, tra2, CG31493, SMC3, lncRNA:CR43287, Syx18, lncRNA:CR42549, CG15717, Tbc1d15-17, Kah, Adar, Ankle2, Act42A, Ent1, CG8026, wdp, Cipc, lncRNA:CR44727, miple2, Sar1, CG17486, Skel,
l(2)05714, bbx, lncRNA:CR45564, CG31064, CG8870, CG3040, bib, sncRNA:641, myo, Sfmbt, snoRNA:Psi28S-1180, CR43158, tRNA:Ile-AAT-1-8, Set2, Rrp5, CG9801, D19B, CG7656, upd2, CG8036, CG5191, SdhA, snoRNA:Psi28S-2444, snoRNA:CG31191-a, Pus1,
Oscillin, NUCB1, RpL4, Lsm12a, kek5, RpL19, CG9331, CG12081, Spn27A, CG12096, PCNA, lncRNA:CR44842, UbcE2H, Atg2, sgl, tRNA:Asn-GTT-1-10, Lam, Fas2, CG43366, esn, Fer3, CG34347, qkr58E-1, elav, Smyd4-4,
mRpS10, CG4119, CG12814, cue, Brr2, frc, CG6420, Deaf1, FBgn0037636, fus, eIF2Bbeta, Patronin, cyc, fz2, Lrt, Cnot4, jigr1, Ugalt, tRNA:Ile-AAT-1-4, Lhr, CIAPIN1, Etfb, CG43072, tRNA:Phe-GAA-1-4, CG32104,
tRNA:Glu-TTC-1-1, CG30283, Kap-alpha3, wuho, CG44000, yps, CG6254, hrg, CG13101, comm2, CG6739, Spred, AMPdeam, Inos, Spase22-23, sbb, lncRNA:CR44103, Hnf4, SCCRO3, CG3430, CG6066, Gp150, CG44001, CG15012, CG17834,
exp, lncRNA:CR44206, mol, CG11815, Best1, RpS6, CG45100, Mob4, toy, Glut1, PRL-1, lectin-22C, Vps13D, Vang, CG32486, Lis-1, Gr97a, l(2)SH0834, lncRNA:CR44471, mid, CG14505, PolA1, ND-B17, asRNA:CR45929, CG6833,
CG13949, Nmdar2, ifc, CG11608, Rbsn-5, PGAP2, nab, qless, tRNA:Gly-GCC-2-1, RnpS1, CstF64, Pbp49, CG6299, dcma, Snoo, CG13024, Ire1, Rbfox1, CG10232, CG7806, CG2519, Lsd-2, wun, crc, CCT2,
Nlp, Hmbs, CG32221, CG8490, snoRNA:U49:66Db, CG5721, pzg, RtcB, CG18135, asRNA:CR45270, QIL1, Nadk1b, asRNA:CR45928, CG7182, gl, krz, Myo31DF, CG11882, eRF1, fd96Ca, Stoml2, ATPsynbeta, CG30467, CG8613, CG13603,
dap, CG32473, pr, Orct2, CG3556, CG11597, RfC38, CG14339, Rsod, CG7139, Trap1, CG9154, TfIIEalpha, alpha-Est2, asRNA:CR44375, dco, imd, asRNA:CR43426, Golgin97, CG14220, Nt5c, CG11454, CG17032, CG32369, RpS28a,
mlt, Miga, CG11444, zf30C, Tlk, CG6695, CG8132, RpL41, Vm32E, sncRNA:CR43701, SmE, CG1532, CG7841, CheB93b, FBgn0260441, FBgn0261014, gus, CG10631, fd96Cb, msl-1, enc, DnaJ-1, mam, lncRNA:CR43650, dbe,
lz, CG42269, upd1, snoRNA:Or-aca4, Gsc, brp, Lamp1, CD98hc, B4, Cks30A, Bka, CG45088, Pp2B-14D, FBgn0003328, Pex2, Trx2, lncRNA:CR31840, Rpn9, Sfp26Ad, CG42496, CG15601, tRNA:Val-CAC-2-3, Vps13, MED23, side-II,
Dp, Membrin, Nep7, eIF3c, RpLP0-like, Cds, asRNA:CR43465, LpR2, CG12054, SIDL, HisRS, tei, Pfdn5, IntS3, snoRNA:Me28S-C3227a, HDAC3, CG6785, Cpr49Ah, mir-9373, asRNA:CR44850, Eh, Hmu, MCU, lncRNA:CR44498, CrebB,
CG5235, nemy, kek4, Msr-110, byn, CG33939, MED14, Maf1, lncRNA:CR45755, sno, klu, CG31021, snoRNA:Me28S-U1848, AstA-R1, CG13314, sofe, RpS3A, Atg8a, EMC7, AIMP1, Gprk2, CG42518, CG33017, PhKgamma, CG1943,
lncRNA:CR32660, CG11883, tRNA:Lys-CTT-2-1Psi, Ercc1, Hph, lncRNA:CR44583, Pi4KIIIalpha, CG13339, blot, PolA2, Sap-r, mRpS31, CCT8, Cyt-b5, nuf, Sirup, ast, SC35, CenG1A, Rpt3, Mapmodulin, drk, CG32982, lncRNA:CR45514, lncRNA:CR42657,
CG15160, CG15814, Incenp, Khc, Prestin, CG8841, shep, dpr3, nej, RecQ5, lncRNA:CR34044, Ifrd1, CG4707, RpS15Aa, chn, eIF2Bepsilon, dmt, CSN6, Ip259, xit, tRNA:Leu-CAA-2-3, CG7115, CG14650, CG3703, viaf,
skd, Tim10, msn, CG3626, ave, tRNA:Asn-GTT-1-8, CG2909, CG34021, Cpr73D, nolo, CG30383, CG31974, CG3097, CG10874, rn, Klp31E, Rho1, CG4267, Rala, CG2247, CG11180, ATP6AP2, Fic, sdk, FBgn0019643,
pes, Psf3, asRNA:CR44031, lncRNA:CR44994, tRNA:iMet-CAT-1-4, RpL37-1, tRNA:Gly-GCC-1-13, CG34001, CG34228, CCHa1-R, lncRNA:CR43849, wfs1, tRNA:Ala-TGC-1-1, RpS19b, Hen1, PlexA, mRpL52, FBgn0037645, CG1640, lncRNA:CR43995, CkIIalpha-i3, msl-3, pths, Ir85a, tRNA:Pro-AGG-1-4,
CG5250, CG3253, Lasp, tRNA:Tyr-GTA-1-3, nkd, sv, lncRNA:CR45980, chinmo, TppII, Jon65Ai, cos, Miro, snoRNA:229, Nasp, CG42810, velo, Ppn, RhoGEF64C, CalpC, CG10026, CG14984, rnh1, Hcs, TAF1C-like, spas,
CG45218, CG2017, CG12929, CG31715, mEFG1, GstE12, CG17754, CG15525, HGTX, FBgn0264751, Art8, fry, ADD1, Dyb, trx, CG1806, eIF6, Hydr1, mir-318, Bet3, Aptx, Trxr1, ac, Spn55B, cib,
CheA56a, UQCR-C2, Orp8, mab-21, CG30161, lncRNA:CR43485, lncRNA:CR44092, hzg, tea, Cht5, Psn, Eogt, aux, CG4293, stg, CrebA, fs(1)K10, CG5455, CG45087, fax, Fem-1, lncRNA:CR45936, snoRNA:Psi18S-301, CG12948, tant,
CG2685, Wdr37, wek, CG31809, timeout, disco, Lar, Eglp1, jagn, CG1850, CG33995, Mmp1, Rpn5, al, pita, Chchd2, CG6766, frtz, Syx4, CG31789, emp, CG13430, pre-mod(mdg4)-N, CG32832, CG8399,
Asx, Trp1, Usp16-45, CG30291, Dyro, Cad87A, tws, Rca1, CG3609, Pif1B, M7BP, CG45263, snoRNA:Me18S-A1576, CG5493, ringer, CG12084, jvl, CG11714, CG8195, Mpcp2, RpL26, CG44325, Papst2, tRNA:Lys-CTT-1-12, CG8046,
btd, CG32262, tRNA:His-GTG-2-1Psi, CG11983, Axud1, Doc1, BCL7-like, CG30428, CG4820, asRNA:CR46005, CG11122, dup, Tmhs, mars, mRpL13, wg, HemK2, HDAC6, GAPcenA, Gpo1, CG2100, Tfb4, lncRNA:CR45421, vvl, mir-3641,
msi, Dus3, Use1, lncRNA:CR44274, lncRNA:CR45962, lncRNA:CR45973, lmgA, Ulp1, rumi, CG18259, Chd1, Phae1, cyp33, lncRNA:CR44814, RpS5a, cert, H15, Exn, Spec2, CG2694, Lsm11, Reph, Pomp, Idgf4, CG8353,
lncRNA:CR46009, MAPk-Ak2, snRNP-U1-70K, lncRNA:CR43962, Atxn7, CG13123, hyd, snoRNA:Me28S-G3255a, Pdss2, RpL24-like, lncRNA:CR42719, fal, Kpc1, lncRNA:CR44762, CG18011, CG6106, CG1847, garz, CG42488, CG31122, CG4049, mir-9370, CG10038, lbl, CG13775,
lncRNA:CR44722, pre-mod(mdg4)-Z, Ptpa, Tmep, fz, CG3788, Alp1, CG3817, ush, modSP, tRNA:Thr-TGT-2-1, CG3038, CG13671, Ctr9, CG1542, Drat, Cdk2, CG12065, Lnk, CG9117, Grx1, FBgn0028336, Elp6, PpD3, asRNA:CR44962,
CG14275, Act5C, tRNA:Ser-GCT-2-5, CG9628, gcm, Art1, CG32795, mRpL48, CG4238, CG34313, rux, CG31635, CG11168, lncRNA:CR44754, CG6928, Rif1, CG12118, CG33170, Tcs5, Sk2, tRNA:Asn-GTT-1-7, CG32772, Nuf2, knk, CycT,
alpha-Man-Ib, prtp, CG7950, TfIIA-L, PolQ, Ocrl, epsilonCOP, RhoGAP100F, RNaseMRP:RNA, RpS8, mir-4981, asRNA:CR43425, CG5151, Syn, CG31612, Daxx, CG11927, Kdm2, Pof, CG15544, Su(H), Nup50, Rab26, NTPase, Claspin,
Gmap, Arf1, Smg6, PGRP-LA, CG13896, CG13220, Vps29, mir-4968, FBgn0265434, Dr, Arp53D, CG33228, CG7737, lncRNA:CR44805, stwl, ref(2)P, FBgn0264816, tRNA:Met-CAT-1-1, CG3652, p38a, wech, CG4766, Mdr49, CG6966, Hsp70Bb,
Jupiter, CG7408, snoRNA:Or-CD8, grau, mew, snoRNA:Psi28S-3308, tRNA:Ser-AGA-2-3, lncRNA:CR45643, snoRNA:Psi18S-525a, conv, CR10102, Xrp1, pll, L2HGDH, MESK2, tRNA:Ala-AGC-2-2, Tctp, pum, sNPF-R, asRNA:CR45868, Taf4, CG10336, Fam92, Idi, His3.3A,
Npc2b, odd, SelR, CG34345, mod, CG2003, lncRNA:CR42794, CG34310, p53, Taf1, CG34308, Sec61alpha, CG13912, CG3815, GstE13, tRNA:Arg-ACG-1-1, neb, lncRNA:CR46110, ft, Sfp24F, dod, CG42542, Tfb1, Glg1, GLS,
tRNA:Leu-AAG-1-3, IP3K1, Aldh7A1, Tbc1d22, Ptr, FASN1, CG6984, puml, Syx17, CG4452, Vrp1, tRNA:Glu-TTC-1-2, asRNA:CR45143, rdgA, mRpS21, Inx2, FBgn0030737, CG32533, Hmt-1, lncRNA:CR45187, CG12107, Polr3A, Pgant4, Rhp, CG4968,
CG13300, boca, aru, Mer, BORCS7, stmA, FBgn0266441, CG34203, betaTub56D, ATPsynE, snRNA:U1:95Ca, asRNA:CR44866, CG14561, tal-1A, Gnptab, CG11417, lncRNA:CR46006, CG2059, slow, CG3776, D2hgdh, CG7675, Art7, ksr, tRNA:Leu-AAG-1-2,
CG13551, Jabba, lncRNA:CR44740, CG4374, HtrA2, Cul2, Lim1, CG1571, Klp98A, CG8010, CG42748, RapGAP1, Chsy, Snx21, CG12698, tok, hfw, RpS7, CG8892, brv3, mio, iPLA2-VIA, CG14252, CG7420, snoRNA:Me28S-G980,
Hel25E, SERCA, snoRNA:Psi28S-3327a, CG17528, Naa15-16, sba, TM9SF4, tRNA:His-GTG-1-2, Scsalpha2, fray, FBgn0259979, Mnr, rols, CG15912, CG31211, Uba1, br, Aps, spoon, lolal, Cul1, sqz, Ubc2, ArfGAP3, stai,
lncRNA:CR45582, Sema1b, Best2, grp, Pkn, wdn, FBgn0266421, Gtpx, Hsp27, Fim, BBIP1, Zip48C, CR33222, Crk, sina, Ptp10D, NK7.1, cpb, CG6602, GstE3, Stat92E, Oda, Fhos, Prp39, Tsp86D,
vir-1, dar1, CG9636, crq, CG4612, CG13116, WASp, RpL10Ab, CG6006, lncRNA:CR44034, CG12880, Mmp2, Unc-76, pkaap, lncRNA:CR44758, Phb2, lncRNA:CR43837, CG1513, Nup133, CG6654, CG42806, CG6324, CG14074, rempA, Las,
myd, CG33932, bc10, bdg, CG13088, CG13893, lncRNA:CR45311, Paip2, CG8620, CG15443, Fatp2, RpL18A, CG3777, CG11362, tsh, Gen, LeuRS-m, CG11658, Su(var)3-7, CG1789, sd, CG31808, mir-3645, Cdc27, FBgn0033465,
bab2, rin, Tailor, cdi, pasi1, CG7639, snoRNA:Me28S-A774a, CG10428, CG17612, ScsbetaA, mRpS23, Pep, CG34054, Glo1, Nxf3, Snx27, CG30089, CG7789, Nup35, CG34376, CG9662, tRNA:Glu-CTC-2-1, E(var)3-9, Cdc42, CG15279,
Pif1A, mt:tRNA:Cys-GCA, goe, NFAT, CG33203, spz, sicily, CG12237, tRNA:Arg-ACG-1-4, LSm7, Prosap, Gmer, CG9008, Pglym78, Rs1, Pka-C3, lncRNA:CR45463, CG5916, CG10657, ptc, Optix, FBgn0259704, ova, lncRNA:CR44499, Yeti,
Tmf, CG1677, CG6497, CG10949, CG15784, Upf2, pasi2, CG33169, CG7741, mir-9380, armi, pk, Atx2, CG15922, Syp, alpha-Est3, key, Snx3, CG13907, CG33453, eEF2, cal1, CG1812, svp, elm,
CG11790, pre-mod(mdg4)-T, Echs1, CG11857, snoRNA:gcl-a, Dis3l2, alpha-Est10, Pex3, mirr, l(2)gd1, Usp7, CG13654, CG32243, Tis11, cno, CG34288, Hydr2, CG12121, DCTN5-p25, CG9691, CG4951, Sym, scaf6, neur, eIF2alpha,
tacc, CG32436, cta, mats, CG10165, Snap24, lncRNA:CR44749, dpr17, snoRNA:Me28S-A2113, agt, Csk, kraken, CheB42c, CG4291, RhoGEF3, wkd, Cyp40, Stip1, CG31344, M6, stc, Vha55, CG13085, CG31279, CG8478,
hyx, Ant2, tna, Arl8, CG33679, Prosalpha5, lncRNA:CR46075, RpS4, snoRNA:Psi18S-176, skl, Chd64, Mppe, lncRNA:CR44222, mthl9, pre-mod(mdg4)-K, CG18659, CG7600, crb, lncRNA:CR45266, CG31075, alph, kis, CG11151, CG1792, CG6465,
Irk1, IM18, Ripalpha, CG8312, LysB, CG11076, CG42353, Asap, oc, pre-mod(mdg4)-H, CG4332, CG13284, ZnT77C, Myo61F, tRNA:Ile-TAT-1-2, Lrch, CG9630, CG5793, CG17574, Dhps, asRNA:CR46082, mip120, CG45086, Nup54, CG9853,
BuGZ, Or67b, Ugt316A1, Ras64B, tRNA:Pro-TGG-1-2, dhd, CG6700, PNUTS, qkr58E-2, heca, Drice, Hr96, ocm, CG7029, Rpt5, Tmtc3, CG4586, mrj, CG6345, CG10211, Sms, mir-4985, CG2006, Snapin, Dp1,
Tbc1d8-9, Ir48c, CG1299, usp, CG6094, tal-2A, CG13698, Dci, snoRNA:Me18S-C1831, CG31381, Nelf-A, ssp3, WDR79, RpS19a, lncRNA:CR45919, TRAM, Ufc1, PolE1, kuz, CG32344, tamo, Tip60, Gdi, Drak, Gint3,
CG33964, CG42516, mir-986, Atg3, CG17562, T48, pre-mod(mdg4)-P, CG10222, FBgn0082953, CG16711, CG8206, asRNA:CR43629, U2af38, Polr2J, CG11050, CG7810, CG4972, Hrd3, Grip71, tRNA:Lys-TTT-2-1, CG4975, ds, CG32137, Pdcd4, lncRNA:CR45956,
loco, CG7694, CG10646, RpS10b, RasGAP1, Sec16, eRF3, lncRNA:bxd, gw, scrib, CG3045, KLHL18, Evi5, lncRNA:CR44552, CG8281, chico, Got2, CG9674, tRNA:Asp-GTC-1-5, Vml, RpL31, tRNA:Ser-CGA-1-2, Neos, SLC5A11, ewg,
Pax, CG3448, SmD1, Ogdh, htk, ND-ASHI, mTor, Spn28Db, asRNA:CR45874, CSN4, Sting, CG10324, tau, FoxK, CG9356, Amph, tow, NAT1, nopo, vtd, CG8314, Rcd-1, CG3857, robo2, AOX4,
olf413, HERC2, CG32052, CG30159, CG15414, lncRNA:CR45637, Rab1, egr, CG44088, CG8993, otk, CR44003, RpS26, CSN7, bsk, Nsf2, ERR, CG5033, CG4497, Lac, ems, Dhc36C, CG13917, bma, PIG-H,
lncRNA:CR43686, CG7744, CG32176, EMC6, ctp, Fkbp14, Pgant9, hang, CycK, Rsbp15, mthl2, asRNA:CR45895, w, lncRNA:CR46094, CG14304, Duox, CG6118, CG7943, wap, stau, Mtmr6, Glyp, Ipp, lncRNA:CR45450, Sema2a,
CG13707, CG10433, CG18508, CG12643, Mst85C, AcCoAS, Bap60, sona, RhoGAP71E, Cpr12A, CG14223, CG12849, CG14321, Trc8, Nap1, CG15141, CG6356, CG11964, Bcat, RpS27A, Ppcdc, snRNA:U5:63BC, bon, CG3594, Srp14,
FAM21, Tim8, Nup205, CG12773, Prtl99C, CG43737, Gpdh1, retn, CG7083, Rap1, Mnat9, l(3)73Ah, lncRNA:CR44868, CG13606, gro, lncRNA:CR43718, CG30349, Atg14, MKP-4, FBgn0031821, CG10283, Osi6, lbk, CG14635, Srrm1,
Obp99b, Uhg2, barc, CG17625, CG11413, bun, pigeon, Bin1, Vha16-5, lncRNA:CR44714, larp, CG9933, CG7231, MESR4, Pak, Prosalpha6, CG13739, pod1, Ppat-Dpck, mthl14, FBgn0259705, UBL3, Eip75B, RIOK2, mRpS26,
dnc, sigmar, Dab, sni, trsn, tRNA:Ser-CGA-1-4, CG3663, sog, EMC4, Mov10, zld, Poxm, CG2931, Ccdc85, l(2)k09848, polybromo, tutl, Ku80, CG14135, rump, TfAP-2, Atg16, tRNA:Val-CAC-2-5, CG4928, RpL36,
Cyp6a16, CG8837, Lpin, SP1173, Pef, snoRNA:Psi28S-2648, CG46321, CG17883, lncRNA:CR45668, CG6891, cmb, snoRNA:Psi18S-1275, Imp, lncRNA:CR44715, Moe, tsl, tRNA:Val-TAC-1-1, CG6479, CG17683, TrxT, trbl, Gk2, MED4, jar, Ts,
CG42561, Dh44, FucT6, CG13175, TM9SF3, nudC, ND-SGDH, CG42741, lncRNA:CR44655, JhI-21, mRpL17, CG31287, dbo, Argk1, lncRNA:CR45181, mRF1, ImpE2, COX7AL2, l(1)G0320, CG5885, ph-p, mib1, mnd, Svil, mura,
CG44286, lncRNA:CR43453, BicD, bora, lncRNA:CR46258, Pde11, Sf3a1, mir-4978, hth, tRNA:Val-AAC-2-2, CG4914, lncRNA:CR33987, Ldh, CG34398, CG14352, asRNA:CR45924, FIG4, CG1648, Rb97D, fipi, GlnRS, betaCOP, CG9776, CG17019, lncRNA:CR44733
